Phenotype: increased early germinal center B cell number
Species: Mus musculus
Database: Mouse Genome Informatics, Mammalian Phenotype annotations of single-gene genotypes
Description: increase in the number of germinal center B cells with residual expression of IgD
Identifier: MP:0013684
Synonyms: increased early germinal centre B cell number
Parent terms: is a increased germinal center B cell number; is a abnormal early germinal center B cell number

Genes whose perturbation gives this phenotype (1):
- Aicda (activation-induced cytidine deaminase): Aicda<tm1b(EUCOMM)Hmgu>/Aicda<tm1b(EUCOMM)Hmgu>
